# broken chromosome clustering

Organism: Canis lupus familiaris
Source: Gene Ontology annotations
Aspect: biological process
Evidence codes: IEA electronic annotation

The process of bringing together chromosomes fragments resulting from DNA damage. Broken chromosome tethering during mitosis ensures clustered segregation of the fragments to a single daughter cell nucleus, facilitating re-ligation with limited chromosome scattering and loss and enhancing genome integrity.

Genes annotated directly (2):
- CIP2A (cellular inhibitor of PP2A): involved in, IEA
- TOPBP1 (DNA topoisomerase II binding protein 1): involved in, IEA

Identifier: GO:0141112
Parent terms: is a chromosome organization; part of DNA damage response
